# optic neuritis

Organism: Xenopus laevis
Source: Alliance of Genome Resources disease annotations
Evidence codes: IEA electronic annotation

An optic nerve disease that results in inflammation located in optic nerve which may cause a complete or partial loss of vision.

Associated genes (13):
- aqp4.L (aquaporin 4 L homeolog): implicated via orthology, IEA based on AQP4 (Hsa)
- aqp4.S (aquaporin 4 S homeolog): implicated via orthology, IEA based on AQP4 (Hsa)
- cat.2.L (catalase, gene 2 L homeolog): implicated via orthology, IEA based on CAT (Hsa)
- cat.2.S (catalase, gene 2 S homeolog): implicated via orthology, IEA based on CAT (Hsa)
- cat.3.L (catalase, gene 3 L homeolog): implicated via orthology, IEA based on CAT (Hsa)
- cat.3.S (catalase, gene 3 S homeolog): implicated via orthology, IEA based on CAT (Hsa)
- cat.L (catalase, gene 1 L homeolog): implicated via orthology, IEA based on CAT (Hsa)
- gstm1.S (glutathione S-transferase mu 1 S homeolog): implicated via orthology, IEA based on GSTM1 (Hsa)
- gstt1.L (glutathione S-transferase theta 1 L homeolog): implicated via orthology, IEA based on GSTT1 (Hsa)
- nefh.L (neurofilament heavy chain L homeolog): marker via orthology, IEA based on NEFH (Hsa)
- nefh.S (neurofilament heavy chain S homeolog): marker via orthology, IEA based on NEFH (Hsa)
- sod2.L (superoxide dismutase 2 L homeolog): implicated via orthology, IEA based on SOD2 (Hsa)
- sod2.S (superoxide dismutase 2 S homeolog): implicated via orthology, IEA based on SOD2 (Hsa)

Further genes annotated to more specific terms (24):
nos3.L, mmp9.S, mmp9.2.L, serpinf1.L, il6.L, clu.L, fgf2.S, vegfa.S, mmp9.2.S, nefl.L, kdr.L, chit1.S, kdr.S, il6.S, epo.S, vegfa.L, flt1.L, epo.L, chia.S, nefl.S, hif1a.S, fgf2.L, flt1.S, hif1a.L

Identifier: DOID:1210
Synonyms: anterior optic neuritis; neuropapillitis; posterior optic neuritis
Parent terms: is a optic nerve disease
Child terms with annotated genes: autoimmune optic neuritis (2); retinal edema (17); neuromyelitis optica (13)
